Organism: Homo sapiens
Source: Gene Ontology annotations
Aspect: molecular function
Evidence codes: IBA biological aspect of ancestor; IDA direct assay; IEA electronic annotation

Genes annotated directly (1):
- PTGR1 (prostaglandin reductase 1): enables, IDA PMID:25619643; IBA; IEA

GO term: 2-alkenal reductase (NADPH) activity
Catalysis of the reaction: n-alkanal + NADP+ = alk-2-enal + NADPH + H+.
Identifier: GO:0035798
Synonyms: NADPH:2-alkenal alpha,beta-hydrogenase activity
Parent terms: is a 2-alkenal reductase [NAD(P)H] activity
